Organism: Homo sapiens
Source: ChEA3 tissue library, lymphatic
Content: genes co-expressed with the factor in samples of this tissue

Co-expressed genes (299):
HLA-DQA1, COA1, MSH5, CLEC2D, DMTF1, ANKLE2, CTC-281F24.3, MCOLN2, BTN2A2, HLA-DOA, TARBP1, ZNF587, IFNLR1, UGT8, PMS2P3, SPDYE16, ZNF814, HINFP, PMS2CL, ZC3H12D, OGA, NSUN5P1, CEP95, PLXNA3, ZNF26,
ZNF506, POU2AF1, PPP1R3E, ZFC3H1, ALG13, KCNAB3, SLC12A3, PRAG1, HLA-DMB, TMEM131, TRIM38, IQCB1, HLA-DQB1, ZNF107, LRRC18, SLC2A11, DEPDC5, GGA2, TUT4, LPAR5, BTLA, BLNK, FLVCR1, LAPTM5, KHDC4,
C12orf76, SRRM2, TTC21A, SLC6A16, ZBTB25, KDM2B, POLR2J3, CPNE5, ZMYM6, CBLN3, RP11-564A8.8, LENG8, POGZ, ZMAT1, ZNF594, CES3, AC024937.6, PCF11, HPS4, ZCCHC8, OGT, FNBP4, PARP15, ASB14, DDX55,
PRKD2, QSOX2, LPIN1, NUP42, FNBP1, HLA-DRA, FAM186B, ARID1B, WDR91, CD74, ITSN2, BCAS4, HLA-DPA1, METTL21A, ZMIZ2, MS4A1, UNK, HTRA4, CD37, ZNF138, ST3GAL5, BLOC1S6, MED14, TTLL3, HLA-DMA,
POLM, FCHSD2, POLR2J2, WDFY4, WNT10A, PDE7A, SEL1L3, SLC15A4, CCT6A3P, AMPD3, GSAP, TMEM154, SIPA1L3, RAPGEF1, RBM26, BTBD6P1, TAF4B, MARK3, ST6GAL1, C15orf40, VPS53, PLEKHF2, LRCH3, DNHD1, AHSA2P,
DPY19L2P2, CD40, PPM1K, MTX3, HLA-DPB1, TMEM268, HNRNPA1P49, CNR1, EP400P1, ZC3H7A, RP11-386I23.1, OGG1, LINC02210, PLEKHG7, DOK3, KIAA1328, ZNF70, RESF1, CIITA, STRADA, CBFA2T3, DENND4B, PRCD, ADAM28, SPDYE10,
GS1-124K5.2, TRIM66, ZNF791, HLA-DOB, C3orf62, ATP2A3, MICAL3, CTD-2583A14.11, TNFRSF13C, BTAF1, RIC3, ZNF700, FBXO41, RP5-1049G16.4, TFEB, TBC1D27P, AC074141.3, ZNF83, ATP8A1, AP1S3, PROSER3, PRR3, MARCHF9, IRF4, AFTPH,
NPIPB4, TMEM131L, NDUFAF6, IKZF3, ZNF585A, RBM6, TRAF5, FCRL5, CNTRL, EML6, RAB30, ZNF226, RP11-307A17.2, PRRC2B, FBXO46, C2CD3, PTK6, CTD-2521M24.4, ARRDC5, MED26, ZNF431, TTC34, STK33, WEE1, ICA1L,
RHBDF2, SPDYE3, C6orf163, ACSF3, CYBC1, SMG1, MTRF1, C12orf42, ACIN1, ZNF439, KCNC3, TMEM182, CCNT2, ZNF84, ZFP42, INTS6L, REL, ZNF169, ESR2, SIMC1, KNTC1, BBIP1, FCRL1, CHD2, MIOX,
WDR17, CYB5R5, KDM4B, TNRC6B, RP11-2I17.1, MAST3, PLEKHG2, POU2F2, BRD4, LRRK1, PRKD3, NGLY1, ANKRD13A, CEP295, SLC13A4, TCERG1, ACTG1P17, POLG2, DGKB, SHISAL2A, ZNF721, STX7, NPIPB11, TMEM45A, TBC1D22A,
CTD-2521M24.13, TTC41P, PUS10, TNK2, ZNF740, WDR97, RP11-488L18.4, XKR9, ZRSR2P1, TBC1D8B, ZNF493, STAG3L2, STKLD1, SPEN, CA6, MYSM1, GEN1, OFD1, RP11-74M13.4, TAS2R4, OLA1P3, MANSC4, SPATA31G1, ZNF580, SLC25A19,
DDX17, HVCN1, CYSLTR1, CCDC88C, RUBCN, ANKMY1, MYO18A, MPV17L, RUBCNL, MYCBP2, XPNPEP3, SETD5, PRRC2C, RBM25, CRYBB2P1, CATSPER2, KMT2A, GABPB2, CBFA2T2, CATSPERG, ODCP, TRPV3, DBNL, TPCN1

Transcription factor: ZNF789 (zinc finger protein 789)
